# NONMMUG032898

Organism: Mus musculus
Source: miEAA, NPInter mature

microRNAs (39):
- mmu-miR-106a-5p
- mmu-miR-106b-5p
- mmu-miR-1192
- mmu-miR-130b-3p
- mmu-miR-134-5p
- mmu-miR-155-5p
- mmu-miR-17-5p
- mmu-miR-182-5p
- mmu-miR-186-5p
- mmu-miR-19a-3p
- mmu-miR-19b-3p
- mmu-miR-1a-3p
- mmu-miR-206-3p
- mmu-miR-20a-5p
- mmu-miR-20b-5p
- mmu-miR-218-5p
- mmu-miR-28a-5p
- mmu-miR-290a-5p
- mmu-miR-292a-5p
- mmu-miR-293-5p
- mmu-miR-301a-3p
- mmu-miR-340-5p
- mmu-miR-344d-3p
- mmu-miR-344e-3p
- mmu-miR-370-3p
- mmu-miR-381-3p
- mmu-miR-409-3p
- mmu-miR-410-3p
- mmu-miR-423-3p
- mmu-miR-488-3p
- mmu-miR-495-3p
- mmu-miR-539-3p
- mmu-miR-6341
- mmu-miR-6382
- mmu-miR-6383
- mmu-miR-6921-5p
- mmu-miR-7002-3p
- mmu-miR-708-5p
- mmu-miR-93-5p
